# zona radiata

Organism: Danio rerio
Source: ZFIN single-gene phenotypes, by affected structure or process
Aspect: zebrafish anatomy

Acellular anatomic structure that is a layer that  separates the developing oocyte and the granulosa cell layer.

Genes whose perturbation gives this phenotype (1):
- polg (polymerase (DNA directed), gamma): (fragmented) polg<sa9574/sa9574> ZDB-PUB-210121-11

Identifier: ZFA:0001111
Synonyms: vitelline envelope
Parent terms: is a anatomical entity; is a acellular anatomical structure; part of ovarian follicle
